GO term: 9+0 motile cilium
Species: Rattus norvegicus
Database: Gene Ontology annotations
Description: A motile cilium where the axoneme has a ring of nine outer microtubule doublets but no central microtubules (and is therefore called a 9+0 axoneme).
Identifier: GO:0097728
Synonyms: motile 9+0 cilium
Parent terms: is a motile cilium
Aspect: cellular component
Evidence codes: IEA electronic annotation; ISO sequence orthology

Genes annotated directly (1):
- Odad4 (outer dynein arm docking complex subunit 4): located in, IEA; ISO

Genes annotated directly: located in, ISO (5):
- Cfap45 (cilia and flagella associated protein 45)
- Cfap53 (cilia and flagella associated protein 53)
- Dnah11 (dynein, axonemal, heavy chain 11)
- Dnah5 (dynein, axonemal, heavy chain 5)
- Enkur (enkurin, TRPC channel interacting protein)
